corneal ulcer
Drosophila melanogaster, Alliance of Genome Resources disease annotations

Loss of epithelial tissue from the surface of the cornea due to progressive erosion and necrosis of the tissue; usually caused by bacterial, fungal, or viral infection.

Identifier: DOID:8463
Synonyms: Ulcerative Keratitides; Ulcerative Keratitis
Parent terms: is a keratitis; is a Ulcer; is a Eye Infections
Evidence codes: IEA electronic annotation

Associated genes (1):
- Hml (Hemolectin): marker via orthology, IEA based on MUC5AC (Hsa)
